spinal cord ependymoma
Rattus norvegicus, Rat Genome Database disease ontology annotations

A high grade ependymoma that has material basis in cells linking the spinal cord central canal.

Identifier: DOID:5503
Synonyms: ependymal neoplasm of the spinal cord; Spinal ependymoma
Parent terms: is a spinal cord glioma; is a high grade ependymoma
Child terms with annotated genes: adult spinal cord ependymoma (1)
Evidence codes: ISO sequence orthology

Genes annotated directly (1):
- Nf2 (NF2, moesin-ezrin-radixin like (MERLIN) tumor suppressor): ISO from ClinVar PMID:27993330

Further genes annotated to more specific terms (1):
Chd6
